GO term: phosphate-containing compound metabolic process
Species: Escherichia coli K-12
Database: Gene Ontology annotations
Description: The chemical reactions and pathways involving the phosphate group, the anion or salt of any phosphoric acid.
Identifier: GO:0006796
Synonyms: phosphate metabolism
Parent terms: is a metabolic process
Child terms with annotated genes: phosphorylation (53); dephosphorylation (15)
Aspect: biological process
Evidence codes: IBA biological aspect of ancestor; IEA electronic annotation

Genes annotated directly (4):
- arcB (sensor histidine kinase ArcB): involved in, IEA
- atoS (sensor histidine kinase AtoS): involved in, IEA
- glnL (protein histidine kinase NtrB): involved in, IEA
- ppa (inorganic pyrophosphatase): involved in, IEA; IBA

Further genes annotated to more specific terms (61):
dhaK dhaL hflX kdpD etp phoQ bacA appA glrK creC galK dpiB yihV envZ tsaE waaP cpxA uhpB wzc ptsH glgP glmM sixA cysQ era
phoR evgS cusS torS narX etk sucD cheZ cysC dcuS rcsD rcsC waaY rbsK zraS aceK htpG ptsP ppk pgpA phoA glpK gph yeaG baeS
CheA(L) hprS ahpC gatY hipA npr rstB dhaM suhB basS btsS
